Gene set: Sensory Organ Morphogenesis (GO:0090596)
Species: Homo sapiens
Database: Enrichr library GO Biological Process 2026
Set type: genes annotated to a Gene Ontology biological process
Resource: http://www.geneontology.org/

Genes (9):
- STRA6 (signaling receptor and transporter of retinol STRA6)
- TBX1 (T-box transcription factor 1)
- COL5A2 (collagen type V alpha 2 chain)
- GLI3 (GLI family zinc finger 3)
- NIPBL (NIPBL cohesin loading factor)
- SKI (SKI proto-oncogene)
- INTU (inturned planar cell polarity protein)
- COL5A1 (collagen type V alpha 1 chain)
- WDPCP (WD repeat containing planar cell polarity effector)
